# TG(20:2n6/22:6(4Z,7Z,10Z,13Z,16Z,19Z)/20:4(8Z,11Z,14Z,17Z))

Organism: Homo sapiens
Source: Harmonizome dataset HMDB Metabolites of Enzymes
Set type: metabolite
Association: protein-metabolite associations by manual literature curation
Measurement: association by literature curation

Genes (34):
APOB, CES1, P4HB, LIPE, CPT1B, MOGAT2, CPT1A, CETP, LIPA, CD36, APOC3, LIPG, MOGAT1, PLB1, CEL, PNLIPRP2, PNLIPRP1, APOA4, LPL, SLC27A1, CPT2, LIPF, MGLL, APOE, PNPLA3,
LIPC, PNPLA4, MOGAT3, APOA5, MTTP, DGAT2, APOA1, PNLIP, DGAT1

Link: http://www.hmdb.ca/metabolites/HMDB53636
